Organism: Mus musculus
Source: miEAA, miRTarBase mature

microRNAs (1):
- mmu-miR-24-3p

microRNA set: Gprasp1
